Gene set: Human T-lymphotropic virus 2 tax protein
Species: Homo sapiens
Database: Enrichr library Virus-Host PPI P-HIPSTer 2020
Set type: human proteins that interact, or are predicted to interact, with a virus or viral protein
Resource: http://phipster.org/

Genes (10):
- YWHAH (tyrosine 3-monooxygenase/tryptophan 5-monooxygenase activation protein eta)
- YWHAQ (tyrosine 3-monooxygenase/tryptophan 5-monooxygenase activation protein theta)
- YWHAB (tyrosine 3-monooxygenase/tryptophan 5-monooxygenase activation protein beta)
- DNAL4 (dynein axonemal light chain 4)
- YWHAG (tyrosine 3-monooxygenase/tryptophan 5-monooxygenase activation protein gamma)
- DYNLL1 (dynein light chain LC8-type 1)
- YWHAE (tyrosine 3-monooxygenase/tryptophan 5-monooxygenase activation protein epsilon)
- DYNLL2 (dynein light chain LC8-type 2)
- YWHAZ (tyrosine 3-monooxygenase/tryptophan 5-monooxygenase activation protein zeta)
- SFN (stratifin)
